Organism: Homo sapiens
Source: Harmonizome dataset GO Biological Process Annotations 2025
Set type: biological process
Association: gene-biological process associations from curated gene annotations
Measurement: association by literature curation

Genes (7):
- FOXA2 (forkhead box A2)
- LHX1 (LIM homeobox 1)
- OSR1 (odd-skipped related transcription factor 1)
- OTX2 (orthodenticle homeobox 2)
- RACK1 (receptor for activated C kinase 1)
- SCX (scleraxis bHLH transcription factor)
- TENM4 (teneurin transmembrane protein 4)

Gene list: positive regulation of gastrulation
Any process that activates or increases the frequency, rate or extent of gastrulation. (Gene Ontology, GO_2000543)
Link: http://amigo.geneontology.org/amigo/term/GO:2000543
